# fungiform papilla formation (GO:0061198)

Organism: Mus musculus
Source: miEAA, GO Annotations indirect mature

microRNAs (20):
- mmu-miR-425-5p
- mmu-miR-203-5p
- mmu-miR-669a-3-3p
- mmu-miR-344e-3p
- mmu-miR-185-5p
- mmu-miR-434-3p
- mmu-miR-200a-3p
- mmu-miR-669a-3p
- mmu-miR-680
- mmu-miR-9-5p
- mmu-miR-344d-3p
- mmu-miR-126a-5p
- mmu-miR-210-3p
- mmu-miR-410-3p
- mmu-miR-340-5p
- mmu-miR-17-5p
- mmu-miR-690
- mmu-miR-1912-3p
- mmu-miR-669o-3p
- mmu-miR-324-3p
